Organism: Homo sapiens
Source: MSigDB 2026.2.Hs, BioCarta pathways

Members (17):
CXCL12, MAPK8, JUN, CCL2, PRKCB, GNAQ, CALM3, PTK2B, FOS, CALM1, CCL4, MAPK14, CCR5, PRKCA, CALM2, CXCR4, PLCG1

Set: BIOCARTA_CCR5_PATHWAY
Pertussis toxin-insensitive CCR5 Signaling in Macrophage. The chemokine receptors CCR5 and CXCR4 in macrophages are activated by their peptide ligands and also by the HIV envelope protein GP120 during HIV infection. One mechanism of signaling by these GPCRs is through activation of Gi signaling. These chemokine receptors can also signal through a Gi-independent pertussis toxin-insensitive pathway. This pathway elevates calcium influx into the cell through CRAC channels, ion channels that are activated by calcium release. Elevated calcium from CRAC is required for downstream activation of Pyk2, a focal adhesion-associated protein kinase. Non Gi signaling by these chemokine receptors also involves the Jnk and p38 Map kinase pathways leading to AP-1 activation and activation of genes such as MIP-1 and MCP-1. This pathway may be involved in the role of macrophages in the pathogenesis of AIDS.
